# MP_ABNORMAL_BASE_EXCISION_REPAIR

Organism: Mus musculus
Source: MSigDB 2026.2.Mm, Mammalian Phenotype Ontology

any anomaly in the process whereby an altered base is removed by a DNA glycosylase enzyme, followed by excision of the resulting sugar phosphate; the small gap left in the DNA helix is filled in by the sequential action of DNA polymerase and DNA ligase

Members (9):
- Polb (polymerase (DNA directed), beta)
- Poll (polymerase (DNA directed), lambda)
- Atmin (ATM interactor)
- Smug1 (single-strand selective monofunctional uracil DNA glycosylase)
- Xpa (xeroderma pigmentosum, complementation group A)
- Wdhd1 (WD repeat and HMG-box DNA binding protein 1)
- Gadd45a (growth arrest and DNA-damage-inducible 45 alpha)
- Ung (uracil DNA glycosylase)
- E2f1 (E2F transcription factor 1)

Exact source: MP:0009796
